Gene list: CL14 LARGE INTESTINE
Species: Homo sapiens
Database: Enrichr library Cancer Cell Line Encyclopedia
Set type: genes highly expressed in a cancer cell line relative to other lines
Resource: https://portals.broadinstitute.org/ccle/home

Genes (161):
SLC5A9, HOXA11-AS, SH3BGRL2, GPR15LG, PAQR8, CDH17, DPEP1, NDP, SLC1A3, KCNQ1, ATP6V1C2, PTH1R, ESPN, MUC13, SMOC2, LCN15, FABP1, NOX1, CDX1, RHOBTB2, TRIM31, ADRA2C, ASCL2, IHH, CYP2W1,
GIPC2, TNNC1, RNF186, ARID3A, FOLR1, LOC100505933, ACVR1C, GPA33, SLC15A1, MIEF2, UNC13D, TCHH, PLEKHG6, PSG2, PLAGL2, LGALS4, SMTNL2, SLC30A2, ALPI, GPSM2, SLC2A12, SH3GL2, CLRN3, LOC100128893, HOXA11,
CTSE, SEMA4G, VIL1, SLC39A5, CDX2, FAM131B, SLC19A3, BCO1, NAALAD2, SLC1A7, RNF43, SLC6A4, LY6G6C, SLC2A8, MYH14, RGS22, LTF, STX3, CALCOCO1, IGSF22, LINC03040, SLC2A1, MEP1A, DIP2C-AS1, LRRC19,
SLCO2B1, FGFRL1, APCDD1, MYL2, FLJ32063, C1orf105, LOC100505806, FUT4, VILL, TMEM176A, C4BPB, ATP10B, SLC35F5, ALPG, IYD, CFTR, MYL3, PARM1, SPINK1, SLC7A6, KRT9, FOXA3, SUGT1P3, PPP1R14D, RGS9,
IGF2-AS, IGFL2, SLC44A4, EPS8L3, KCNE3, MYO1A, CDHR5, WIF1, KRT38, BTC, ROCK2, RBP2, PF4, PCSK7, FPR3, ALDH18A1, RNF39, RGCC, RETREG1, C15orf62, LGR5, TMPRSS2, HEPH, DRC12, RANBP10,
FOXN1, ANKRD40CL, TMEM176B, HNF1A, ACE2, PRSS35, ALPP, LY6G6D, CLIC5, SLC26A3, GUCA2A, CEACAM7, AOC1, ISX, PNPLA1, PPBP, CYP2B6, AXIN2, CAB39L, PAGE4, LOC100134229, NAT2, TUBAL3, LY6G6E, PREP,
MAB21L4, OSBP, SLC22A11, NKD1, CKMT2, MICAL2, PHGR1, GPRIN2, USH1C, SHROOM4, SP6
